Organism: Homo sapiens
Source: ChEA3 tissue library, urinary
Content: genes co-expressed with the factor in samples of this tissue

Co-expressed genes (300):
NUDT8, SHARPIN, CPTP, AGTRAP, C1orf122, FBXL15, ZNF784, JOSD2, ENDOG, FAM174C, FBXW5, PAOX, CISD3, CHLSN, KIAA2013, SLC33A2, DPP7, HACL2, MRPL41, BAD, ARSA, ANTKMT, GPAA1, TRADD, TSR3,
ISOC2, NUDT18, ZGPAT, NAGLU, TREX1, GUK1, SDF4, SSNA1, PRADC1, TMEM187, ZNF837, DOHH, TPRN, AGPAT2, DPM3, TUSC1, PDF, ACOT8, NEURL2, RASSF7, UQCR11, ATP5F1D, METRN, RNH1, ZFPL1,
CRB3, ATG4D, INO80B, TRAPPC6A, NDUFB7, COMTD1, NR1H2, YIF1A, TMEM115, YIPF2, CDIPT, CYC1, HEXIM2, PTGES2, GPR137, MPND, PEX11G, SMIM29, EEFSEC, RABGGTA, NAPA, SLC10A3, SDSL, CYBA, TMED1,
MICOS13, TMUB1, BRMS1, GAS2L1, ZNHIT2, RABAC1, SDHAF1, MAF1, C8orf82, BORCS6, GIPC1, SPR, HRAS, POLR2L, CLTB, PGAP6, ROM1, NDUFA13, UBXN6, ALKBH7, MPG, TSPO, KEAP1, LRRC73, SLC25A1,
AURKAIP1, MOSPD3, ABHD17A, CPLANE2, LMAN2, MYPOP, TSC22D4, CAMSAP3, BSG, MZT2B, AMDHD2, MCAT, THAP4, ECSIT, ESRRA, ZFYVE19, TOLLIP, MRM1, MRPS18A, REEP6, DGCR6L, FDX2, RILP, NMRAL1, STX10,
SLC2A4RG, MFSD12, FLYWCH2, FAM174A, LMF2, GNB2, CHMP1A, TRIP6, MAP3K11, AIP, RHBDD2, SPSB2, STXBP2, GALK1, SLC61A1, SLC27A4, ECI1, ENKD1, PMVK, C16orf86, DNAJB2, LYPLA2, SELENOO, FKBP2, POLR2E,
PCYT2, OGFR, FBXW9, FBXL9P, BLVRB, TMEM129, HS1BP3, BRI3, ZNF358, BOK, CLUH, ROMO1, SURF1, GPX4, TMEM203, DNAJC30, TMEM120A, TST, ZDHHC12, SNAPC2, CCDC106, MCRIP2, DUSP23, PRR5, HSPBP1,
ELOB, ABHD8, MRPL54, B4GALT7, LAMTOR4, POR, RNPEPL1, DNPEP, DDRGK1, VPS37C, CORO1B, PPP1CA, MACROD1, SPATA2L, GTPBP6, DNPH1, CIB1, FAM234A, CIAO2B, PEMT, PHPT1, MOB2, COX14, NAPRT, TMEM222,
GAA, TNIP2, B3GAT3, GALE, ZNF787, HPS6, PACSIN3, SCAND1, AC018755.16, TMEM160, SHKBP1, FPGS, PPP1R16A, GPR108, SPRYD3, NDUFS8, PEX10, NUDT16L1, MRPS12, ADCK5, CHMP2A, RNF208, GAMT, BCAP31, ABHD12,
CEP170B, VPS18, NFKBIL1, ACADS, ZBTB7B, TECR, NDUFA11, VEGFB, MRPL43, ARAF, COPE, TOM1, SIRT6, EVI5L, CCDC61, TP53I13, HDHD3, PRKAR1B, CLPTM1, ZNF865, FIS1, ABCD1, NENF, SNX8, OXLD1,
DDT, SLC38A10, AKT1S1, CHID1, NDUFB9, MEPCE, HINT2, SIGIRR, GPANK1, SUMF2, POLRMT, NR2F6, GCHFR, BCKDHA, PTPA, INPP5K, UQCRQ, ATP6V1F, NINJ1, CRAT, PXMP2, HPS1, ALG12, CHCHD5, CLPP,
FUOM, TMEM250, BCAR1, METTL27, MGMT, BLOC1S1, ZNF668, SLC39A3, LHPP, ITPA, GRINA, ATP6V0B, UBTD1, COMT, CAPNS1, PARP10, ANO7L1, EXOSC4, TMEM109, GFUS, RER1, TEKTIP1, NDUFAF8, LONP1, SPHK2

Transcription factor: ZNF524 (zinc finger protein 524)
